sterol ester esterase activity
Gallus gallus, Gene Ontology annotations

Catalysis of the reaction: a sterol ester + H2O = a fatty acid + a sterol + H+.

Identifier: GO:0004771
Synonyms: sterol esterase activity
Parent terms: is a lipase activity; is a carboxylic ester hydrolase activity
Aspect: molecular function
Evidence codes: IBA biological aspect of ancestor; IEA electronic annotation; ISS sequence or structural similarity

Genes annotated directly (5):
- CEL (carboxyl ester lipase): enables, IEA; IBA
- LIPA (lipase A, lysosomal acid type): enables, IEA
- LIPE (lipase E, hormone sensitive type): enables, IBA
- LCAT (lecithin-cholesterol acyltransferase): enables, IEA
- LDAH (lipid droplet associated hydrolase): enables, IEA; ISS
